# MRS1066

Organism: Homo sapiens
Source: Probes & Drugs

Targets (4):
- ADORA1 (adenosine A1 receptor): antagonist; biochemical pActivity 4.45
- ADORA2A (adenosine A2a receptor): antagonist; biochemical pActivity 4.5
- ADORA2B (adenosine A2b receptor): biochemical pActivity 4.47
- ADORA3 (adenosine A3 receptor): biochemical pActivity 4.91; cellular pActivity 5.94
